Gene set: eriodictyol
Species: Homo sapiens
Database: Harmonizome dataset CTD Gene-Chemical Interactions
Description: A tetrahydroxyflavanone that is flavanone substituted by hydroxy groups at positions 5, 7, 3' and 4' respectively. (Chemical Entities of Biological Interest Ontology, CHEBI_28412)
Link: http://ctdbase.org/detail.go?type=chem&acc=C007619
Set type: chemical
Association: gene-chemical associations by manual literature curation
Measurement: association by literature curation

Genes (10):
IL1B, ABCC1, TBK1, NFE2L2, HMOX1, IL6, GSTP1, TNF, NFKBIA, MAPK8
